rhombomere 6 morphogenesis (GO:0021667)
Danio rerio, FishEnrichr library GO Biological Process GeneRIF Predicted zscore

Set type: genes predicted for the term from their co-expression with genes already linked to it

Genes (107):
- ajuba (ajuba LIM protein)
- akt2 (AKT serine/threonine kinase 2)
- alcamb (activated leukocyte cell adhesion molecule b)
- amotl2a (angiomotin like 2a)
- arf1 (ARF GTPase 1)
- boc (BOC cell adhesion associated, oncogene regulated)
- cad (carbamoyl-phosphate synthetase 2, aspartate transcarbamylase, and dihydroorotase)
- carm1 (coactivator associated arginine methyltransferase 1)
- cdh2 (cadherin 2, type 1, N-cadherin (neuronal))
- cdkn1ca (cyclin dependent kinase inhibitor 1Ca)
- cdon (cell adhesion associated, oncogene regulated)
- cdx4 (caudal type homeobox 4)
- cemip2 (cell migration inducing hyaluronidase 2)
- cers2b (ceramide synthase 2b)
- cldn5a (claudin 5a)
- col18a1a (collagen type XVIII alpha 1 chain a)
- col4a6 (collagen, type IV, alpha 6)
- crabp2a (cellular retinoic acid binding protein 2, a)
- crabp2b (cellular retinoic acid binding protein 2, b)
- csad (cysteine sulfinic acid decarboxylase)
- cyp2aa9 (cytochrome P450, family 2, subfamily AA, polypeptide 9)
- dag1 (dystroglycan 1)
- dla (deltaA)
- dlc (deltaC)
- dld (deltaD)
- dlx3b (distal-less homeobox 3b)
- e2f7 (E2F transcription factor 7)
- efemp2a (EGF-like fibulin extracellular matrix protein 2a)
- efnb2b (ephrin B2b)
- ephb4a (eph receptor B4a)
- ephb4b (eph receptor B4b)
- ewsr1a (EWS RNA binding protein 1a)
- fbn3 (fibrillin 3)
- fgf3 (fibroblast growth factor 3)
- fgf4 (fibroblast growth factor 4)
- fgfr1a (fibroblast growth factor receptor 1a)
- foxa3 (forkhead box A3)
- foxc1a (forkhead box C1a)
- fras1 (Fraser extracellular matrix complex subunit 1)
- frem1b (Fras1 related extracellular matrix 1b)
- frem3 (Fras1 related extracellular matrix 3)
- fzd7a (frizzled class receptor 7a)
- gata6 (GATA binding protein 6)
- gli1 (GLI family zinc finger 1)
- gli2a (GLI family zinc finger 2a)
- gli2b (GLI family zinc finger 2b)
- gpc4 (glypican 4)
- greb1 (growth regulating estrogen receptor binding 1)
- heatr1 (HEAT repeat containing 1)
- her1 (hairy-related 1)
- her12 (hairy-related 12)
- her8a (hairy-related 8a)
- hes3 (hes family bHLH transcription factor 3)
- hmcn2 (hemicentin 2)
- hoxb1a (homeobox B1a)
- hoxc9a (homeobox C9a)
- hoxd4a (homeobox D4a)
- igf2bp1 (insulin like growth factor 2 mRNA binding protein 1)
- inppl1a (inositol polyphosphate phosphatase like 1a)
- ism1 (isthmin 1)
- jam3b (junctional adhesion molecule 3b)
- kdm6ba (lysine demethylase 6Ba)
- krt8 (keratin 8)
- lama1 (laminin subunit alpha 1)
- lamb1a (laminin subunit beta 1a)
- lft1 (lefty1)
- lig3 (DNA ligase 3)
- lrp5 (low density lipoprotein receptor-related protein 5)
- meis1b (Meis homeobox 1 b)
- meis3 (myeloid ecotropic viral integration site 3)
- meox1 (mesenchyme homeobox 1)
- mmp15b (matrix metallopeptidase 15b)
- msgn1 (mesogenin 1)
- myf5 (myogenic factor 5)
- neurog1 (neurogenin 1)
- nkx2.7 (NK2 transcription factor related 7)
- nog1 (noggin 1)
- notch3 (notch receptor 3)
- olig4 (oligodendrocyte transcription factor 4)
- paics (phosphoribosylaminoimidazole carboxylase, phosphoribosylaminoimidazole succinocarboxamide synthetase)
- pard6gb (par-6 family cell polarity regulator gamma b)
- pax3b (paired box 3b)
- pes1 (pescadillo ribosomal biogenesis factor 1)
- plod1a (procollagen-lysine, 2-oxoglutarate 5-dioxygenase 1a)
- prpf8 (pre-mRNA processing factor 8)
- rad21a (RAD21 cohesin complex component a)
- rax (retina and anterior neural fold homeobox)
- sae1 (SUMO1 activating enzyme subunit 1)
- sec31a (SEC31 homolog A, COPII coat complex component)
- selenoh (selenoprotein H)
- selenon (selenoprotein N)
- serpinh1b (serpin peptidase inhibitor, clade H (heat shock protein 47), member 1b)
- slc16a1b (solute carrier family 16 member 1b)
- smarca4a (SWI/SNF related BAF chromatin remodeling complex subunit ATPase 4a)
- smo (smoothened, frizzled class receptor)
- snai1b (snail family zinc finger 1b)
- sox21a (SRY-box transcription factor 21a)
- sulf1 (sulfatase 1)
- tfap2c (transcription factor AP-2 gamma (activating enhancer binding protein 2 gamma))
- unc45b (unc-45 myosin chaperone B)
- vangl2 (VANGL planar cell polarity protein 2)
- wls (Wnt ligand secretion mediator)
- wnt3a (wingless-type MMTV integration site family, member 3A)
- wnt5b (wingless-type MMTV integration site family, member 5b)
- yap1 (Yes1 associated transcriptional regulator)
- ybx1 (Y box binding protein 1)
- zbtb16a (zinc finger and BTB domain containing 16a)
